Organism: Candida tropicalis MYA-3404
Source: Gene Ontology annotations
Aspect: biological process
Evidence codes: IEA electronic annotation

Genes annotated directly: acts upstream of or within, IEA (28):
CRZ2 WAR1 CTRG_04509 ZCF39 CAS5 MRR2 SNF5 ZCF8 ZCF31 SUC1 LEU3 DAL81 ZNC1 TRY6 TRY3 TRY4 FGR27 CZF1 BCR1 ADA2 MET4 UGA33 ACE2 TAF14 FCR3
ARG81 TRY5 NOT3

Further genes annotated to more specific terms (1):
AHR1

GO term: positive regulation of cell-substrate adhesion
Any process that increases the frequency, rate or extent of cell-substrate adhesion. Cell-substrate adhesion is the attachment of a cell to the underlying substrate via adhesion molecules.
Identifier: GO:0010811
Parent terms: is a regulation of cell-substrate adhesion; is a positive regulation of cell adhesion
Regulates: positively regulates cell-substrate adhesion
Child terms with annotated genes: positive regulation of cell adhesion involved in single-species biofilm formation (29)
